# head and neck squamous cell carcinoma cell line

Organism: Homo sapiens
Source: Harmonizome dataset TISSUES Text-mining Tissue Protein Expression Evidence Scores
Set type: tissue
Association: protein-tissue associations from automated text-mining of biomedical literature
Measurement: association by text-mining

Head and neck squamous cell carcinoma. (BRENDA Tissue and Enzyme Source Ontology, BTO_0002709)

Genes (619):
EGFR, CA9, TP53, CCND1, LTO1, AKT1, MMP2, ONECUT3, CASP3, CDH1, MMP9, BIRC5, STAT3, BCL2L1, PTGS2, CTTN, CDKN2A, CD44, VEGFC, MTOR, BAX, DELEC1, FANCE, CASP8, PIK3CA,
CCL23, PRTFDC1, ANXA5, MED12L, CDKN1A, TATDN2, BSG, MIA2, LOXL4, COMMD9, CCNB1, HDAC9, PA2G4, NIPBL, CXCL14, LY6D, TNFSF10, GALR1, MET, MCL1, TRAPPC10, PSMB4, SERPINB3, ATM, CHEK1,
CACNG8, JUN, HRAS, PTEN, ZEB1, NANOG, BMI1, OGFR, RARB, CASP9, EXOC4, FAM168A, VEGFA, CDH2, SKP2, CDK2, HIF1A, PSMD1, AREG, CSMD1, HOXD10, MMP14, DOCK10, FANCF, CLUH,
FHIT, MAPK3, MMP7, FPGS, ALS2CL, CDCA2, IVL, CRABP2, TKTL1, ABCG2, RB1, ERBB3, CAB39L, TGFB1, RARS1, DCUN1D1, MMP1, ISCA2, PSMB10, GNG7, NFKBIA, LY6H, ERBB2, TPD52L2, APIP,
BTC, TGM3, SF3B1, EZH2, NT5C3A, ENDOG, MAGED4B, MAGED4, PLAU, TWIST1, PPFIA1, NBN, ZNF195, COQ6, MIR21, FANCA, POT1, BIRC2, NINL, COL18A1, DDX11L8, SKOR2, CIP2A, CDK6, MIA3,
TUSC2, SRC, TUBB4B, CDKN1B, IGF1R, FASLG, MIR137, TIMP2, IL6, CDC25C, PIN1, CHAC1, CMTM5, ZEB2, FGFBP1, PXN, MIR27B, MIR4315-1, MIR4315-2, PARP1, TAPBP, TGFBR1, CD46, G3BP1, GALR2,
FN1, FJX1, MIR346, ROBO1, LIMD1, HOXD11, GET3, MIR100, BLCAP, RAD51D, EBF3, FANCM, NEK9, ARPC5, CDC23, ERBB4, DNTT, MIA, ING5, HOXA6, TYMS, CXCL12, PDCD4, DEFB1, PDCD11,
ANXA1, FGF2, RAC1, CHFR, SBF1, FAT1, FGF3, GALNT2, TRIM33, FANCC, CCND2, CXCL8, UXT, AURKA, ABCD4, HGF, MAP3K3, KLK10, PRKDC, DDX11, TIMP1, CENPH, MAP3K7, RPS27, EREG,
CCT6A, PDPN, TNF, SKIL, LOC102724852, WEE1, KPNB1, PHOX2A, S100A14, TRIM29, SMAD4, ANO1, CXADR, MDM2, KDR, BCL2, BLOC1S2, H2AX, ASAH1, BRCA1, FABP5, MAGEB2, CDK1, LAMC2, SERPINB4,
MAPK7, SMG1, CRABP1, TLR3, VEGFB, NRAS, BATF2, RAC3, VAV2, PLXNB1, CD55, FANCL, ITPKA, DBH, TGFBR2, MCRIP2, MAPK8, LY6K, MIR31, CEP55, YAP1, ZHX2, RPS8, RELA, HECA,
LOX, SEC62, LASP1, HBEGF, EP400, UBE2E3, HELLS, DIABLO, MMP25, MIR130B, SNAI2, RBP2, ALX1, EPAS1, PKP4, IGF2BP3, PTPA, DLEC1, ZNF410, ETV4, TP73, TRIP6, LGALS1, PCNA, GSTP1,
CHKA, SLC2A1, HOXA5, GDF15, IGFBP3, LOXL3, CCNA1, FGF4, RASSF2, MIR197, KRT14, SEMA4D, DSG2, ERCC1, BCL2L11, CER1, KRAS, RHOBTB2, CRADD, ADAM10, MT4, CASP10, FANCD2, MICB, MAPK14,
DHFR, JAK2, KIF2C, BBC3, ETS1, FLT1, BRIP1, MPEG1, XIAP, SPHK1, HSP90AA1, CCNK, IFITM1, GPRC5A, TEP1, KDM5A, DDIT3, NOTCH2NLA, XRCC3, EP300, COX5B, NOTCH2, CBL, MAP2, LPAR5,
LGALS3BP, KLK13, TUBB2A, PLK1, NOTCH1, PPP1R13L, MTUS1, WNT7A, IL1B, AKAP9, HBP1, LPAR4, CDKN1C, DAPK1, SOX2, NEIL1, ODF1, ITGA6, SIK1, ZNF35, DSP, CDK2AP1, RLN1, NDUFA13, SLC15A3,
TRIM44, ST14, CD24, ATF4, AGO2, TAGLN2, BIRC3, SFRP2, CFLAR, RPS6KB1, NDRG1, AK6, ASAP1, RIPK4, G0S2, MAP4, FNDC5, TERT, MIR25, CDK4, CDC42, TUBB, MRE11, CXCR2, MIR107,
MTDH, ILK, MAGEA10, BCL2L2, JDP2, HRH1, HLA-A, EPCAM, CAT, S100A4, CYP26A1, GAB1, DICER1, GAGE1, ANXA4, E2F6, EIF4E, LAMB2, FERMT1, CD59, SMAD2, IL2, PPOX, CDC27, CPOX,
MIR19A, EGFL7, RALB, CTSL, BMF, FUCA1, RGS1, VPS72, TPD52, TLN1, ABCC5, RAD21, DIRAS3, SUV39H1, PTTG1, MIR93, NEU2, LAMC1, SULF2, HNRNPL, CFH, ABCB1, MYH10, FECH, PNMT,
RACK1, PTK2, GSTM2, RHOA, SET, MMP3, TPT1, TNFRSF11B, MAU2, PHLDA1, HDAC1, ISG15, IGFBP5, CD109, IFNAR2, SEPTIN4, MAP1LC3B, SAA2, CDC25B, LTBP3, FOXP1, MTA1, ACYP1, CHPF, CCNE1,
LTBP2, KLK6, CTSS, IL1A, SFN, COL4A1, SLC25A16, RUNX3, TYMP, DNAJB1, ATR, TRPM7, SOS1, RPTOR, LAMA2, DAXX, IGFBP6, S100A8, IL22, ROCK1, COL17A1, CXCL5, ATG5, CTSB, CASP7,
FLG, PTGS1, ATP7A, JAK1, NRG1, FOS, PRSS1, CAV1, CXCR5, PLCG1, CD83, ARHGEF12, GZMB, S100A9, SPINK1, HBD, H2AC20, H2AC19, H2AC18, SERPINB1, STX1A, AICDA, TPM3, TUBA1A, HAND1,
LDHAL6B, TNFSF13B, JUND, HBB, PLA2G4A, PRNP, PKLR, CRHR1, LDHAL6A, PYM1, CCR8, PKM, TSPO, PDYN, ENGASE, TAC1, CHGB, CTSK, AMACR, PSEN1, SP1, NDUFS3, MAPT, DCN, PPARA,
ICAM1, MYCN, CCN2, IARS1, PDHX, TOP1, MIR222, PCLAF, LDHB, F2, SLC1A1, KCNA1, LDHC, MYO6, CD274, DNM2, BECN1, ICAM2, IRF3, SLC6A2, DEFB104B, TXN, MMP8, MTNR1A, CD276,
CD69, HOXB6, IL11, RALA, SPTA1, FLT4, IFNA1, CCL22, ASCL1, PKP1, HDAC2, ROBO3, TPM1, GSTA3, CXCR1, CNTN1, GSTA2, GSTA4, XCR1, CASP14, AGER, LGALS7B, GOLPH3, EPS8, GSTA1,
TLX1, HAX1, SASH1, SLPI, IKBKB, HOXB3, STIP1, ING1, TH, LDHA, HOXB2, ICAM3, SFRP5, DEFB103B, HMMR, CSN1S1, CCL17, CASP2, SDC2, HOXC8, XCL1, HOXB5, BCL2A1, KRT17, SMO,
CCR1, IFI16, PROM1, ANG, RAC2, GABBR1, CHAT, DTNBP1, CALCA, SAA1, DOCK1, TBP, MIR203A, HOXA11, CRNN, SHH, BIRC7, CD5, SIRT1
